Organism: Rattus norvegicus
Source: Alliance of Genome Resources disease annotations
Evidence codes: IEA electronic annotation

Associated genes (1):
- Pex7 (peroxisomal biogenesis factor 7): implicated via orthology, IEA based on PEX7 (Hsa), Pex7 (Dme)

Disease: peroxisome biogenesis disorder 9B
A peroxisomal biogenesis disorder that is characterized by the overlapping phenotypes of neonatal adrenoleukodystrophy and infantile Refsum disease and that has material basis in homozygous or compound heterozygous mutation in the PEX7 gene on chromosome 6q23.
Identifier: DOID:0081438
Synonyms: Adult Refsum Disease, 2; PBD9B; Peroxisome biogenesis disorder, complementation group 9; Peroxisome biogenesis disorder, PEX7-related, atypical
Parent terms: is a autosomal recessive disease; is a peroxisomal biogenesis disorder; is a Refsum disease
